# PPP1R1C

Organism: Homo sapiens
Source: miEAA, NPInter mature

microRNAs (37):
hsa-miR-129-2-3p hsa-miR-1290 hsa-miR-132-3p hsa-miR-19a-3p hsa-miR-19b-1-5p hsa-miR-19b-2-5p hsa-miR-212-5p hsa-miR-224-3p hsa-miR-299-3p hsa-miR-29b-1-5p hsa-miR-302a-3p hsa-miR-302b-3p hsa-miR-302c-3p hsa-miR-302d-3p hsa-miR-323b-3p hsa-miR-34a-3p hsa-miR-34c-5p hsa-miR-372-3p hsa-miR-373-3p hsa-miR-4289 hsa-miR-433-3p hsa-miR-449a hsa-miR-449b-3p hsa-miR-519d-3p hsa-miR-520a-3p
hsa-miR-520b-3p hsa-miR-520c-3p hsa-miR-520d-3p hsa-miR-520d-5p hsa-miR-520e-3p hsa-miR-520f-3p hsa-miR-526b-3p hsa-miR-579-3p hsa-miR-603 hsa-miR-936 hsa-miR-99a-3p hsa-miR-99b-3p
